Bethlem myopathy
Homo sapiens, Rat Genome Database disease ontology annotations

A congenital muscular dystrophy that is characterized by myopathy and joint contractures that progresses slowly.

Identifier: DOID:0050663
Synonyms: benign congenital muscular dystrophy; Benign Congenital Myopathy with Contractures
Parent terms: is a Contracture; is a Collagen VI-related Myopathy
Child terms with annotated genes: Bethlem myopathy 1A (4); Bethlem myopathy 1B (1); Bethlem myopathy 1C (1); Bethlem myopathy 2 (3)
Evidence codes: EXP inferred from experiment; IAGP association of genotype and phenotype; ISS sequence or structural similarity

Genes annotated directly (4):
- COL6A2 (collagen type VI alpha 2 chain): IAGP from ClinVar; IAGP from ClinVar PMID:11381124; IAGP from ClinVar PMID:12840783; 12 more
- COL12A1 (collagen type XII alpha 1 chain): EXP from CTD
- COL6A3 (collagen type VI alpha 3 chain): IAGP from ClinVar PMID:11992252; IAGP from ClinVar PMID:15563506; IAGP from ClinVar PMID:15689448; 11 more
- COL6A1 (collagen type VI alpha 1 chain): EXP from CTD; IAGP from ClinVar PMID:15689448; IAGP from ClinVar PMID:16199547; 7 more

Further genes annotated to more specific terms (2):
- COL4A2 (collagen type IV alpha 2 chain)
- NOG (noggin)
